Organism: Homo sapiens
Source: Enrichr library huMAP
Set type: proteins that physically interact with the named protein or belong to its complex
Resource: http://proteincomplexes.org/

Genes (11):
ANKRD27, ENTR1, FKBP15, TBC1D5, VPS26B, VPS29, VPS35, WASHC2A, WASHC2C, WASHC4, WASHC5

Gene set: VPS26A
